MP_SHORT_LOWER_INCISORS
Mus musculus, MSigDB 2026.2.Mm, Mammalian Phenotype Ontology

reduced length of the lower set of long teeth that are the most anterior and prominent in the jaw

Exact source: MP:0030089

Members (6):
- Amelx (amelogenin, X-linked)
- Dlx5 (distal-less homeobox 5)
- Grem2 (gremlin 2, DAN family BMP antagonist)
- Irx1 (Iroquois homeobox 1)
- Mmp14 (matrix metallopeptidase 14 (membrane-inserted))
- Ostm1 (osteopetrosis associated transmembrane protein 1)
